renal proximal tubule
Homo sapiens, Harmonizome dataset TISSUES Curated Tissue Protein Expression Evidence Scores

The convoluted portion of the vertebrate nephron that lies between Bowman's capsule and the loop of Henle and functions especially in the resorption of sugar, sodium and chloride ions, and water from the glomerular filtrate. (BRENDA Tissue and Enzyme Source Ontology, BTO_0001498)

Set type: tissue
Association: protein-tissue associations by integrating evidence from manual literature curation
Measurement: association by literature curation

Genes (16):
ARSL, CHMP6, CRYZ, EFHB, ENO1, FOLR1, GAL3ST1, HIKESHI, METTL1, MR1, PLCD4, POP5, REXO2, WARS2, WDR77, WDR83
